GO term: centromeric DNA binding
Species: Arabidopsis thaliana
Database: Gene Ontology annotations
Description: Binding to a centromere, a region of chromosome where the spindle fibers attach during mitosis and meiosis.
Identifier: GO:0019237
Synonyms: centromere binding
Parent terms: is a sequence-specific double-stranded DNA binding
Aspect: molecular function
Evidence codes: IBA biological aspect of ancestor; IEA electronic annotation

Genes annotated directly (2):
- CENP-C (centromere protein C): enables, IEA; IBA
- MLH3 (MUTL protein homolog 3): enables, IBA
